# Abnormal morphology of the great vessels

Organism: Homo sapiens
Source: Human Phenotype Ontology gene annotations
Further genes annotated only to more specific terms: 783

A structural anomaly affecting a blood vessel involved in the circulation of the heart, i.e., the superior or inferior vena cava, the pulmonary arteries, the pulmonary veins, and the aorta.

Genes with this phenotype in their diseases (1):
- TELO2 (telomere maintenance 2): TELO2-related intellectual disability-neurodevelopmental disorder (ORPHA:488642, frequent)

Identifier: HP:0030962
Parent terms: is a Abnormal blood vessel morphology
Child terms with annotated genes: Abnormal aortic morphology (425); Abnormal vena cava morphology (98); Congenital malformation of the great arteries (563); Abnormal pulmonary artery morphology (140); Abnormal pulmonary vein morphology (97)
